GO0015718 monocarboxylic acid transport
Homo sapiens, miEAA, miRWalk GO mature

microRNAs (16):
hsa-miR-124-3p, hsa-miR-125b-5p, hsa-miR-128-3p, hsa-miR-16-5p, hsa-miR-17-5p, hsa-miR-192-5p, hsa-miR-215-5p, hsa-miR-23b-3p, hsa-miR-26b-5p, hsa-miR-320a-3p, hsa-miR-335-5p, hsa-miR-376a-3p, hsa-miR-376a-5p, hsa-miR-484, hsa-miR-615-3p, hsa-miR-98-5p
